ZNF438 (zinc finger protein 438)
Homo sapiens, ChEA3 tissue library, osteoblast

Content: genes co-expressed with the factor in samples of this tissue

Co-expressed genes (300):
KDSR, WASF3, MBTPS1, LPIN2, SH3D19, NCK1, AHCYL1, MAP2K5, ANKFY1, VPS39, PTPRA, PSAP, TMTC1, ZDHHC1, PIP4K2B, TMEM184C, TK2, CTSO, CROT, BBS12, RGL1, KIRREL1, SNX9, CYBRD1, GCLC,
TOR1AIP1, SNX29, TMEM248, CBX6, ERMAP, EPHX1, GPR137B, TP53INP1, MARCHF8, OSBPL1A, MOSMO, SUSD6, EIF4EBP2, CDC14B, RBM43, ADAM17, SLC37A1, SLC23A2, RNASEL, PMP22, ANGPTL2, FOXO3, SLC9A9, ABHD15, LMBRD1,
CNNM3, MKRN1, PCYOX1, RNF13, ANGPTL1, PSEN1, ATXN7L1, WASL, EVC, RCBTB1, SPATA6, RYBP, WDR19, LEPROT, DNAJC27, ELF1, MAN1A1, SPART, MAN1C1, MTMR3, PRKAR1A, HGSNAT, ARNT, PLSCR4, SNN,
SLC48A1, GTF2IP4, STIM1, CD302, RBL2, LHFPL6, MTMR10, TMBIM6, UST, ZFYVE9, TMEM185A, C6orf89, GALNT11, GPRASP3, ARHGEF11, MFSD11, LAPTM4A, SDCBP, PROS1, TMBIM1, TOB1, CYP2U1, ZHX2, CTDSPL, SWAP70,
PARP4, SLC44A1, FAM110B, SIK2, FYRD1, CREG1, TBC1D14, RAB5B, GPR78, EFCAB14, BBS1, EIF2AK3, HBP1, CNPY4, GLI3, CACNA1C, ZNF510, CYP1B1, KIFAP3, CAT, ZNF75D, FBXL7, TRAM1, FTH1P21, SNRK,
RAB3IL1, ABHD4, CEP126, TANK, STIMATE, MAVS, CPZ, CERT1, MEGF9, GNS, VPS26C, PIK3R4, TSPAN32, ZFP36L1, TXNRD1, RETSAT, GLCCI1, PLEKHM3, LRP1, EXOC6B, LRRN4CL, REV3L, MMAA, PDCD4, IGFBP4,
BOC, SLC27A3, JAK1, LRRK2, SNX19, AASDH, RNF103, AHCYL2, IL1R1, CTSD, FAM8A1, APP, GNAI1, WDSUB1, ZBTB44, DCN, MANBA, ATXN7L3B, TGFBR2, KIF16B, AKR1C2, NIPAL2, PDGFRA, ZCCHC24, RETREG1,
EIF4G3, PDE4DIP, SP1, GLB1, SLC9A8, ATP8B2, DSTYK, CLCN3, BIVM, NBR1, TXNDC16, SCPEP1, GRAMD4, BORCS5, FMO4, WBP1L, CASTOR3P, SESN1, ZNF615, ZDHHC7, SLC11A2, GAS1, DCAF6, PLEKHO2, BRINP1,
SIK3, C2CD5, LRRC37A17P, MIA3, TRIM4, CAMKK2, KRIT1, NIPSNAP3B, ZNF521, PIK3IP1, NSMAF, SLC71A1, ABCC1, TBC1D5, ZBTB22, USP40, CTDSP2, TMX4, IL6ST, DMGDH, ATP9A, CPNE3, RBM33, TMEM260, IFNAR1,
EPS15, ZKSCAN8, MAPK14, TSPAN3, IFT140, CYB561D1, SCARB2, RRAGB, LAMP1, ZNF879, HMG20A, SNX33, SLC49A4, RP11-1042B17.2, PIK3CA, EGFR, OTUD1, SPPL3, PRCP, PIGN, SLC30A1, RNF149, LAMB2, MTHFR, MKX,
LYRM9, THRB, MKLN1, AFF1, RAD52, UBE2H, ZNF559-ZNF177, GABPA, NCOA2, PRRG1, STX17, PCMTD2, SESTD1, CD47, MPPE1, SPTLC1, TMEM50B, CPD, AKR1C3, NAPEPLD, MON1B, RBMS1, CPQ, ABCA8, MINDY1,
DISP1, CD99L2, INPP4A, HPS3, TBCEL, LRP10, KIAA0930, CERS6, CD109, CCDC170, CLIP4, GCC1, TBC1D20, LDLRAP1, BCL6, TTC17, ZNF214, CYP7A1, VGLL4, PIGV, TMEM127, MARF1, KAT2B, MPZL1, PDE4A
